Organism: Rattus norvegicus
Source: Alliance of Genome Resources disease annotations
Evidence codes: IEA electronic annotation

Associated genes (1):
- Rhag (Rh-associated glycoprotein): implicated via orthology, IEA based on RHAG (Hsa)

Disease: Rh deficiency syndrome
A hemolytic anemia that is characterized by deficiency of Rh antigens, has material basis in homozygous or compound heterozygous mutation in the RHAG gene on chromosome 6p12.
Identifier: DOID:0050641
Synonyms: RH-mod syndrome; RHN; Rh-null disease; RH-NULL HEMOLYTIC ANEMIA, REGULATOR TYPE; Rh-null, regulator type; Rh-null syndrome
Parent terms: is a syndrome; is a hemolytic anemia
